Organism: Homo sapiens
Source: Harmonizome dataset HMDB Metabolites of Enzymes
Set type: metabolite
Association: protein-metabolite associations by manual literature curation
Measurement: association by literature curation

Genes (34):
- APOA1 (apolipoprotein A1)
- APOA4 (apolipoprotein A4)
- APOA5 (apolipoprotein A5)
- APOB (apolipoprotein B)
- APOC3 (apolipoprotein C3)
- APOE (apolipoprotein E)
- CD36 (CD36 molecule (CD36 blood group))
- CEL (carboxyl ester lipase)
- CES1 (carboxylesterase 1)
- CETP (cholesteryl ester transfer protein)
- CPT1A (carnitine palmitoyltransferase 1A)
- CPT1B (carnitine palmitoyltransferase 1B)
- CPT2 (carnitine palmitoyltransferase 2)
- DGAT1 (diacylglycerol O-acyltransferase 1)
- DGAT2 (diacylglycerol O-acyltransferase 2)
- LIPA (lipase A, lysosomal acid type)
- LIPC (lipase C, hepatic type)
- LIPE (lipase E, hormone sensitive type)
- LIPF (lipase F, gastric type)
- LIPG (lipase G, endothelial type)
- LPL (lipoprotein lipase)
- MGLL (monoglyceride lipase)
- MOGAT1 (monoacylglycerol O-acyltransferase 1)
- MOGAT2 (monoacylglycerol O-acyltransferase 2)
- MOGAT3 (monoacylglycerol O-acyltransferase 3)
- MTTP (microsomal triglyceride transfer protein)
- P4HB (prolyl 4-hydroxylase subunit beta)
- PLB1 (phospholipase B1)
- PNLIP (pancreatic lipase)
- PNLIPRP1 (pancreatic lipase related protein 1)
- PNLIPRP2 (pancreatic lipase related protein 2 (gene/pseudogene))
- PNPLA3 (patatin like domain 3, 1-acylglycerol-3-phosphate O-acyltransferase)
- PNPLA4 (patatin like domain 4, phospholipase and triacylglycerol lipase)
- SLC27A1 (solute carrier family 27 member 1)

Gene list: TG(22:2(13Z,16Z)/14:1(9Z)/22:5(7Z,10Z,13Z,16Z,19Z))
Link: http://www.hmdb.ca/metabolites/HMDB54418
